MYBL2 (part 1 of 4)
Homo sapiens, Harmonizome dataset ENCODE Transcription Factor Targets

v-myb avian myeloblastosis viral oncogene homolog-like 2. The protein encoded by this gene, a member of the MYB family of transcription factor genes, is a nuclear protein involved in cell cycle progression. The encoded protein is phosphorylated by cyclin A/cyclin-dependent kinase 2 during the S-phase of the cell cycle and possesses both activator and repressor activities. It has been shown to activate the cell division cycle 2, cyclin D1, and insulin-like growth factor-binding protein 5 genes. Two transcript variants encoding different isoforms have been found for this gene. [provided by RefSeq, Jul 2013] (NCBI Entrez Gene Database, 4605)

Link: http://www.ncbi.nlm.nih.gov/gene/4605
Set type: transcription factor
Association: target gene-transcription factor associations by binding of transcription factor near transcription start site of gene
Measurement: transcription factor DNA-binding by ChIP-seq

Genes (10388):
A1BG, A1BG-AS1, A1CF, A2M, AAA1, AAAS, AADAT, AAGAB, AAK1, AAMDC, AAMP, AANAT, AAR2, AARS1, AARS2, AARSD1, AASDH, AASDHPPT, AASS, AATF, ABAT, ABCA1, ABCA11P, ABCA15P, ABCA17P,
ABCA2, ABCA3, ABCA5, ABCA7, ABCB10, ABCB4, ABCB6, ABCB7, ABCB8, ABCC1, ABCC10, ABCC11, ABCC2, ABCC3, ABCC5, ABCC6, ABCC6P1, ABCC6P2, ABCD1, ABCD3, ABCD4, ABCE1, ABCF2, ABCF3, ABCG2,
ABCG5, ABCG8, ABHD1, ABHD10, ABHD11, ABHD12, ABHD13, ABHD14A, ABHD14A-ACY1, ABHD14B, ABHD15, ABHD17B, ABHD18, ABHD2, ABHD3, ABHD4, ABHD5, ABHD6, ABHD8, ABI1, ABI2, ABITRAM, ABL1, ABLIM1, ABLIM3,
ABRAXAS1, ABRAXAS2, ABT1, ABTB1, ABTB2, ACAA1, ACAA2, ACACA, ACAD10, ACAD11, ACAD8, ACAD9, ACADM, ACADS, ACADSB, ACADVL, ACAP2, ACAP3, ACAT1, ACAT2, ACBD3, ACBD4, ACBD5, ACBD6, ACBD7,
ACD, ACE, ACE2, ACER2, ACER3, ACIN1, ACLY, ACO1, ACO2, ACOT1, ACOT13, ACOT2, ACOT7, ACOT8, ACOX1, ACOX2, ACOX3, ACP1, ACP2, ACP6, ACSF2, ACSF3, ACSL3, ACSL5, ACSM2A,
ACSM2B, ACSM3, ACSM5, ACSS2, ACSS3, ACTA2, ACTB, ACTG1, ACTL6A, ACTMAP, ACTN3, ACTN4, ACTR10, ACTR1A, ACTR1B, ACTR2, ACTR3, ACTR3B, ACTR3C, ACTR5, ACTR6, ACTR8, ACTRT3, ACVR1, ACVR1C,
ACVR2A, ACVR2B, ACY1, ACY3, ACYP1, ACYP2, ADA, ADAM10, ADAM15, ADAM17, ADAM22, ADAM8, ADAM9, ADAMTSL4, ADAMTSL5, ADAR, ADARB1, ADAT1, ADAT2, ADAT3, ADCK5, ADCY10, ADCY4, ADCY9, ADD1,
ADD3, ADGRA3, ADGRF3, ADGRG1, ADGRG3, ADGRG6, ADGRL1, ADGRL2, ADH4, ADH5, ADH6, ADHFE1, ADI1, ADIPOR1, ADIPOR2, ADISSP, ADK, ADM, ADNP, ADO, ADORA2B, ADPGK, ADPRM, ADPRS, ADRA1D,
ADRM1, ADSL, ADSS1, ADSS2, AEBP2, AEN, AFDN, AFDN-DT, AFF1, AFF4, AFG1L, AFG2A, AFG2B, AFG3L1P, AFG3L2, AFM, AFMID, AFP, AFTPH, AGA, AGAP1, AGAP3, AGBL2, AGBL3, AGBL5,
AGFG1, AGFG2, AGGF1, AGK, AGL, AGMAT, AGO1, AGO3, AGPAT1, AGPAT3, AGPAT5, AGPS, AGR2, AGRN, AGT, AGTRAP, AGXT, AHCTF1, AHCY, AHCYL1, AHCYL2, AHDC1, AHI1, AHI1-DT, AHNAK,
AHR, AHSA1, AHSA2P, AHSG, AIDA, AIFM1, AIFM2, AIFM3, AIG1, AIMP1, AIMP2, AIP, AIRIM, AJUBA, AK2, AK3, AK4, AK8, AK9, AKAP1, AKAP10, AKAP11, AKAP13, AKAP19, AKAP7,
AKAP8, AKAP8L, AKAP9, AKIP1, AKIRIN1, AKIRIN2, AKR1A1, AKR1B1, AKR1B10, AKR1C1, AKR1C3, AKR1C4, AKR7A2, AKT1S1, AKT2, AKTIP, ALAD, ALAS1, ALB, ALCAM, ALDH16A1, ALDH18A1, ALDH1L1, ALDH2, ALDH3A2,
ALDH3B1, ALDH4A1, ALDH5A1, ALDH6A1, ALDH7A1, ALDOA, ALDOC, ALG1, ALG10, ALG10B, ALG11, ALG12, ALG13, ALG14, ALG1L1P, ALG2, ALG3, ALG5, ALG6, ALG8, ALG9, ALKAL2, ALKBH1, ALKBH2, ALKBH3,
ALKBH4, ALKBH5, ALKBH6, ALKBH7, ALKBH8, ALLC, ALMS1, ALOXE3, ALS2, ALYREF, AMACR, AMBP, AMD1, AMDHD1, AMDHD2, AMER1, AMMECR1L, AMN, AMN1, AMOTL2, AMPD2, AMT, AMZ2, AMZ2P1, ANAPC1,
ANAPC10, ANAPC11, ANAPC13, ANAPC15, ANAPC16, ANAPC2, ANAPC5, ANAPC7, ANG, ANGEL1, ANGEL2, ANGPTL1, ANGPTL5, ANGPTL8, ANKAR, ANKEF1, ANKFY1, ANKHD1, ANKHD1-EIF4EBP3, ANKIB1, ANKLE1, ANKLE2, ANKMY1, ANKMY2, ANKRA2,
ANKRD1, ANKRD10, ANKRD11, ANKRD12, ANKRD13A, ANKRD13B, ANKRD13C, ANKRD13C-DT, ANKRD13D, ANKRD16, ANKRD17, ANKRD18A, ANKRD18DP, ANKRD20A2P, ANKRD20A3P, ANKRD20A4P, ANKRD20A5P, ANKRD24, ANKRD27, ANKRD28, ANKRD30BL, ANKRD31, ANKRD34A, ANKRD36, ANKRD36B,
ANKRD37, ANKRD39, ANKRD40, ANKRD42, ANKRD46, ANKRD49, ANKRD50, ANKRD52, ANKRD53, ANKRD54, ANKRD65, ANKRD9, ANKS1A, ANKS3, ANKS4B, ANKZF1, ANLN, ANO10, ANO6, ANO8, ANP32A, ANP32B, ANP32E, ANTKMT, ANTXR2,
ANXA11, ANXA2R, ANXA4, ANXA5, ANXA6, ANXA7, ANXA9, AOC4P, AOPEP, AOX1, AP1AR, AP1B1, AP1G1, AP1G2, AP1M1, AP1S1, AP1S3, AP2A1, AP2A2, AP2B1, AP2M1, AP2S1, AP3B1, AP3D1, AP3M1,
AP3M2, AP3S1, AP3S2, AP4B1, AP4E1, AP4M1, AP4S1, AP5M1, AP5S1, AP5Z1, APAF1, APBA3, APBB2, APC, APEH, APEX1, APH1A, API5, APIP, APLF, APLP2, APMAP, APOA1, APOA2, APOA5,
APOBEC3F, APOBEC3G, APOC1, APOC1P1, APOC2, APOC3, APOE, APOF, APOH, APOL1, APOL2, APOL4, APOL6, APOLD1, APOM, APOO, APOOL, APPBP2, APPL1, APRT, AQP11, AQP3, AQP7, AQR, ARAF,
ARAP1, ARB2A, ARCN1, AREL1, ARF1, ARF4, ARF6, ARFGAP1, ARFGAP2, ARFGAP3, ARFGEF1, ARFGEF2, ARFIP1, ARFIP2, ARFRP1, ARG1, ARG2, ARHGAP1, ARHGAP11A, ARHGAP11B, ARHGAP12, ARHGAP17, ARHGAP18, ARHGAP19, ARHGAP19-SLIT1,
ARHGAP21, ARHGAP22, ARHGAP24, ARHGAP26, ARHGAP27, ARHGAP33, ARHGAP4, ARHGAP45, ARHGAP5, ARHGAP5-AS1, ARHGDIA, ARHGEF1, ARHGEF11, ARHGEF12, ARHGEF16, ARHGEF17, ARHGEF18, ARHGEF2, ARHGEF28, ARHGEF3, ARHGEF39, ARHGEF40, ARID1A, ARID1B, ARID2,
ARID3A, ARID3B, ARID4A, ARID4B, ARID5A, ARID5B, ARIH1, ARIH2, ARIH2OS, ARK2N, ARL1, ARL13B, ARL14EP, ARL15, ARL16, ARL17A, ARL2, ARL2-SNX15, ARL2BP, ARL3, ARL4A, ARL4D, ARL5A, ARL5B, ARL6,
ARL6IP1, ARL6IP4, ARL6IP5, ARL6IP6, ARL8A, ARL8B, ARMC1, ARMC10, ARMC2, ARMC5, ARMC6, ARMC7, ARMC8, ARMC9, ARMCX5, ARMCX5-GPRASP2, ARMH1, ARMH3, ARNT, ARPC1A, ARPC1B, ARPC2, ARPC3, ARPC4, ARPC4-TTLL3,
ARPC5, ARPC5L, ARPIN, ARPIN-AP3S2, ARPP19, ARRB1, ARRB2, ARRDC1-AS1, ARRDC3, ARRDC4, ARRDC5, ARSB, ARSD, ARSF, ARSK, ARSL, ART4, ART5, ARV1, AS3MT, ASAH1, ASAH2B, ASAP2, ASB1, ASB13,
ASB16, ASB16-AS1, ASB3, ASB6, ASB7, ASB8, ASB9, ASB9P1, ASCC1, ASCC2, ASCC3, ASF1A, ASF1B, ASGR1, ASGR2, ASH1L, ASH2L, ASIC1, ASIC4, ASL, ASNS, ASNSD1, ASPH, ASPHD1, ASPM,
ASPSCR1, ASRGL1, ASTE1, ASXL1, ASXL2, ATAD1, ATAD2, ATAD2B, ATAD3A, ATAD3B, ATAD5, ATE1, ATF1, ATF2, ATF4, ATF5, ATF6, ATF6B, ATF7, ATF7IP2, ATG10, ATG101, ATG12, ATG13, ATG14,
ATG16L1, ATG16L2, ATG2A, ATG3, ATG4A, ATG4B, ATG4C, ATG5, ATG7, ATG9A, ATIC, ATL1, ATL2, ATM, ATMIN, ATN1, ATOSB, ATOX1, ATP10D, ATP11A, ATP11B, ATP13A1, ATP1A1, ATP1A1-AS1, ATP1B1,
ATP1B3, ATP23, ATP2A2, ATP5F1A, ATP5F1B, ATP5F1C, ATP5F1D, ATP5F1E, ATP5IF1, ATP5MC1, ATP5MC2, ATP5MC3, ATP5ME, ATP5MF, ATP5MF-PTCD1, ATP5MG, ATP5MGL, ATP5MJ, ATP5MK, ATP5PB, ATP5PD, ATP5PF, ATP6V0A1, ATP6V0A2, ATP6V0B,
ATP6V0C, ATP6V0CP3, ATP6V0D1, ATP6V0E1, ATP6V0E2, ATP6V1A, ATP6V1C1, ATP6V1D, ATP6V1E1, ATP6V1F, ATP6V1G1, ATP6V1G2, ATP6V1H, ATP7A, ATP7B, ATP8A1, ATP8B3, ATP9A, ATP9B, ATPAF1, ATPAF2, ATPSCKMT, ATR, ATRAID, ATRIP,
ATRN, ATXN1, ATXN1L, ATXN2, ATXN2L, ATXN3, ATXN7L1, ATXN7L2, ATXN7L3B, AUH, AUNIP, AUP1, AURKA, AURKAIP1, AURKB, AVEN, AVIL, AVL9, AVPI1, AXDND1, AXIN2, AZGP1, AZGP1P1, AZI2, AZIN1,
B2M, B3GALNT2, B3GALT1, B3GALT4, B3GALT6, B3GAT2, B3GAT3, B3GNT1, B3GNT2, B3GNT3, B3GNT9, B4GALNT1, B4GALT1, B4GALT2, B4GALT3, B4GALT4, B4GALT5, B4GALT7, B9D1, B9D2, BABAM1, BABAM2, BACC1, BACE1, BAD,
BAG1, BAG2, BAG3, BAG4, BAG5, BAIAP2, BAIAP2L1, BAIAP2L2, BAIAP3, BAK1, BANF1, BANP, BAP1, BARD1, BATF2, BAX, BAZ1A, BAZ1B, BAZ2A, BAZ2B, BBC3, BBIP1, BBLN, BBOF1, BBS1,
BBS10, BBS12, BBS2, BBS4, BBS5, BBS9, BBX, BCAM, BCAP29, BCAP31, BCAR1, BCAR3, BCAS1, BCAS2, BCAS3, BCAS4, BCCIP, BCDIN3D, BCKDHA, BCKDHB, BCKDK, BCL10, BCL2L1, BCL2L11, BCL2L12,
BCL2L13, BCL2L2, BCL2L2-PABPN1, BCL3, BCL6, BCL7A, BCL7B, BCL7C, BCL9L, BCLAF1, BCRP3, BCS1L, BDH1, BDNF-AS, BDP1, BECN1, BEND3, BEND6, BEST4, BET1, BET1L, BFAR, BFSP1, BHLHA15, BHLHE40,
BICD2, BICDL3P, BIN3, BIRC2, BIRC3, BIRC5, BIRC6, BIVM, BKGD, BLCAP, BLM, BLMH, BLOC1S1, BLOC1S1-RDH5, BLOC1S2, BLOC1S3, BLOC1S4, BLOC1S5, BLOC1S5-TXNDC5, BLOC1S6, BLTP2, BLTP3A, BLTP3B, BLVRB, BLZF1,
BMF, BMP1, BMP2K, BMP4, BMPR1A, BMPR2, BMS1, BMS1P1, BMS1P4, BNIP1, BNIP2, BNIP3, BNIP3L, BOD1, BOD1L1, BOLA2, BOLA2B, BOLA3, BOLA3-DT, BORA, BORCS5, BORCS6, BORCS7, BORCS7-ASMT, BORCS8,
BORCS8-MEF2B, BPGM, BPHL, BPIFB2, BPNT1, BPTF, BRAF, BRAP, BRAT1, BRCA1, BRCA2, BRD10, BRD3OS, BRD8, BRD9, BRF2, BRI3, BRI3BP, BRICD5, BRIP1, BRIX1, BRK1, BRME1, BRMS1, BRMS1L,
BROX, BRPF1, BRPF3, BRWD1, BRWD1-AS1, BSDC1, BSG, BSN, BSN-DT, BST2, BTAF1, BTBD1, BTBD10, BTBD18, BTBD19, BTBD3, BTBD7, BTD, BTF3, BTF3L4, BTG1, BTG2, BTN2A1, BTN2A3P, BTN3A1,
BTN3A2, BTRC, BUB1, BUB1B, BUB3, BUD13, BUD23, BUD31, BYSL, BZW1, BZW2, C10orf88, C10orf95, C11orf24, C11ORF48, C11orf52, C11orf58, C11orf65, C11orf68, C11orf71, C11orf91, C12orf43, C12orf57, C12orf60, C14orf119,
C14orf93, C15orf40, C15orf61, C16orf46, C16orf86, C16orf95, C17orf100, C17orf58, C17orf75, C18ORF21, C18orf32, C18orf63, C19orf12, C19orf25, C19orf44, C19orf47, C19orf48P, C19orf53, C19orf73, C1D, C1GALT1, C1GALT1C1, C1orf115, C1orf122, C1orf159,
C1orf174, C1orf220, C1orf35, C1orf50, C1orf52, C1orf53, C1orf56, C1QBP, C1RL, C1RL-AS1, C1S, C20orf144, C20orf203, C20orf96, C21orf58, C21orf91, C22orf23, C22orf39, C22orf46P, C2CD2, C2CD2L, C2CD3, C2CD5, C2orf15, C2orf42,
C2orf68, C2orf69, C2orf72, C2orf76, C3, C3orf18, C3orf38, C3orf52, C4BPA, C4BPB, C4orf33, C4orf46, C5, C5orf15, C5orf22, C5orf24, C5orf34, C5orf63, C6orf120, C6orf52, C6orf89, C7orf25, C8A, C8B, C8G,
C8orf33, C8orf44, C8orf44-SGK3, C8orf58, C8orf76, C8orf82, C9orf163, C9orf40, C9orf43, C9orf72, C9orf78, C9orf85, CA13, CA14, CA2, CA5A, CA5BP1, CAAP1, CAB39, CAB39L, CABIN1, CABLES1, CABLES2, CACFD1, CACNA1S,
CACNB3, CACTIN, CACUL1, CACYBP, CADM1, CADPS2, CAGE1, CAHM, CALCOCO1, CALCOCO2, CALM1, CALM2, CALM3, CALR, CALR3, CALU, CAMK1, CAMK2D, CAMK2G, CAMK2N1, CAMKK1, CAMKK2, CAMKMT, CAMLG, CAMTA1,
CAMTA2, CAND1, CANT1, CANX, CAP1, CAPG, CAPN1, CAPN10, CAPN11, CAPN15, CAPN5, CAPN7, CAPNS1, CAPRIN1, CAPRIN2, CAPS, CAPS2, CAPZA1, CAPZA2, CAPZB, CARD19, CARD8, CARD8-AS1, CARD9, CARF,
CARHSP1, CARINH, CARM1, CARMIL1, CARMIL2, CARMIL3, CARNMT1, CARS1, CARS2, CASC3, CASD1, CASKIN1, CASKIN2, CASP10, CASP2, CASP3, CASP4, CASP7, CASP8, CASP8AP2, CASP9, CASS4, CAST, CASTOR1, CASTOR2,
CASTOR3P, CAT, CATIP, CATSPER2P1, CATSPERD, CATSPERG, CATSPERZ, CAVIN1, CAVIN2, CBFA2T2, CBFB, CBLB, CBLL1, CBLN3, CBR4, CBX1, CBX2, CBX3, CBX3P2, CBX4, CBX5, CBX8, CBY1, CBY3, CC2D1A,
CC2D2B, CCAR1, CCAR2, CCDC102B, CCDC106, CCDC107, CCDC117, CCDC12, CCDC121, CCDC124, CCDC126, CCDC127, CCDC134, CCDC137, CCDC138, CCDC14, CCDC142, CCDC144A, CCDC144BP, CCDC146, CCDC148, CCDC15, CCDC150, CCDC157, CCDC159,
CCDC163, CCDC167, CCDC170, CCDC171, CCDC174, CCDC18, CCDC183, CCDC186, CCDC191, CCDC24, CCDC25, CCDC28A, CCDC32, CCDC34, CCDC38, CCDC40, CCDC42, CCDC43, CCDC47, CCDC50, CCDC51, CCDC57, CCDC59, CCDC6, CCDC61,
CCDC66, CCDC68, CCDC7, CCDC71, CCDC74B, CCDC77, CCDC82, CCDC83, CCDC85B, CCDC85C, CCDC86, CCDC87, CCDC88A, CCDC88C, CCDC9, CCDC90B, CCDC92, CCDC93, CCDC97, CCL15, CCL16, CCL20, CCM2, CCN1, CCN2,
CCNA2, CCNB1, CCNB1IP1, CCNB2, CCNC, CCND1, CCND3, CCNDBP1, CCNE2, CCNF, CCNG1, CCNG2, CCNH, CCNI, CCNJ, CCNK, CCNL1, CCNL2, CCNP, CCNT1, CCNT2, CCNYL1, CCP110, CCPG1, CCR10,
CCS, CCSER2, CCT2, CCT3, CCT4, CCT5, CCT6A, CCT6A2P, CCT6B, CCT7, CCT8, CCZ1, CCZ1B, CD109, CD14, CD164, CD248, CD274, CD2AP, CD2BP2, CD302, CD320, CD46, CD55, CD58,
CD59, CD63, CD68, CD7, CD74, CD8A, CDADC1, CDAN1, CDC123, CDC14A, CDC14B, CDC16, CDC20, CDC23, CDC25A, CDC25B, CDC25C, CDC26, CDC27, CDC34, CDC37, CDC37L1, CDC40, CDC42, CDC42BPA,
CDC42BPG, CDC42EP1, CDC42EP2, CDC42EP4, CDC42SE1, CDC45, CDC50A, CDC5L, CDC6, CDC7, CDC73, CDCA2, CDCA3, CDCA4, CDCA5, CDCA7, CDCA8, CDCP2, CDH15, CDH24, CDHR4, CDIN1, CDIP1, CDIPT, CDK1,
CDK10, CDK11A, CDK11B, CDK12, CDK13, CDK16, CDK17, CDK19, CDK2, CDK2AP1, CDK2AP2, CDK3, CDK4, CDK5, CDK5R2, CDK5RAP1, CDK5RAP2, CDK5RAP3, CDK6, CDK7, CDK9, CDKAL1, CDKL1, CDKL3, CDKL4,
CDKN1A, CDKN1B, CDKN2AIP, CDKN2B, CDKN2C, CDKN2D, CDKN3, CDNF, CDON, CDPF1, CDR2, CDR2L, CDS2, CDT1, CDV3, CEACAM1, CEBPA, CEBPB, CEBPE, CEBPG, CEBPZ, CELF1, CELSR3, CEMIP2, CEMP1,
CENATAC, CENPA, CENPB, CENPBD1P, CENPC, CENPE, CENPF, CENPH, CENPI, CENPK, CENPL, CENPM, CENPN, CENPO, CENPP, CENPQ, CENPS, CENPS-CORT, CENPT, CENPU, CENPV, CENPW, CEP104, CEP112, CEP120,
CEP126, CEP131, CEP135, CEP152, CEP162, CEP164, CEP170, CEP170B, CEP19, CEP192, CEP20, CEP250, CEP290, CEP295, CEP350, CEP43, CEP44, CEP55, CEP57, CEP57L1, CEP63, CEP68, CEP70, CEP76, CEP78,
CEP83, CEP85, CEP89, CEP95, CEP97, CEPT1, CERK, CERS1, CERS4, CERS5, CERS6, CERT1, CES1, CES1P1, CES2, CES3, CES4A, CETN3, CETN4P, CFAP119, CFAP126, CFAP20, CFAP206, CFAP210, CFAP221,
CFAP298, CFAP36, CFAP410, CFAP418, CFAP43, CFAP52, CFAP53, CFAP57, CFAP61, CFAP68, CFAP69, CFAP97, CFAP97D1, CFDP1, CFI, CFL1, CFL1P1, CFL2, CFLAR, CFLAR-AS1, CGGBP1, CGNL1, CGRRF1, CHAC2, CHAF1A,
CHAMP1, CHCHD1, CHCHD10, CHCHD2, CHCHD3, CHCHD4, CHCHD5, CHCHD6, CHCHD7, CHD1L, CHD2, CHD4, CHD6, CHD7, CHD8, CHD9, CHDH, CHEK1, CHEK2, CHERP, CHFR, CHGB, CHI3L2, CHID1, CHKA,
CHKB, CHKB-CPT1B, CHLSN, CHM, CHMP1A, CHMP1B, CHMP2A, CHMP2B, CHMP3, CHMP4A, CHMP4B, CHMP4C, CHMP5, CHMP6, CHN2, CHORDC1, CHP1, CHPF, CHPF2, CHPT1, CHRAC1, CHRD, CHRNA2, CHRNB1, CHRNE,
CHST12, CHST13, CHST14, CHST15, CHSY1, CHSY3, CHTF18, CHTF8, CHTOP, CHUK, CHURC1, CHURC1-FNTB, CIAO1, CIAO2A, CIAO2B, CIAO3, CIAPIN1, CIB1, CIB2, CIC, CIDEC, CIDECP1, CILK1, CIMAP1B, CIMIP5,
CIMIP6, CINP, CIP2A, CIPC, CIRBP, CIRBP-AS1, CIROZ, CIRSR, CISD1, CISD2, CISD3, CISH, CIT, CITED2, CITED4, CIZ1, CKAP2, CKAP2L, CKAP5, CKLF, CKLF-CMTM1, CKS1B, CKS2, CLASP1, CLASP2,
CLASRP, CLCC1, CLCN2, CLCN3, CLCN4, CLCN5, CLCN6, CLCN7, CLDN1, CLDN12, CLDN19, CLDN4, CLDN7, CLDND1, CLDND2, CLEC16A, CLGN, CLHC1, CLIC4, CLINT1, CLK1, CLK2, CLK4, CLN3, CLN5,
CLN6, CLN8, CLNS1A, CLOCK, CLP1, CLPB, CLPP, CLPTM1, CLPTM1L, CLPX, CLRN2, CLSPN, CLSTN3, CLTA, CLTB, CLTC, CLTCL1, CLU, CLUH, CLUHP3, CLUL1, CLYBL, CMC1, CMC2, CMIP,
CMPK1, CMSS1, CMTM3, CMTM4, CMTM6, CMTM7, CMTM8, CMTR1, CMTR2, CNBP, CNDP2, CNEP1R1, CNIH1, CNIH4, CNKSR3, CNN3, CNNM2, CNNM3, CNNM4, CNOT1, CNOT10, CNOT11, CNOT12, CNOT2, CNOT3,
CNOT4, CNOT6, CNOT6L, CNOT7, CNOT8, CNOT9, CNP, CNPPD1, CNPY2, CNPY3, CNPY4, CNST, CNTD1, CNTLN, CNTNAP1, CNTROB, COA1, COA3, COA4, COA5, COA6, COA7, COA8, COASY, COBL,
COBLL1, COCH, COG1, COG2, COG3, COG4, COG5, COG6, COG7, COG8, COIL, COL18A1-AS1, COL1A1, COL20A1, COL26A1, COL27A1, COL4A5, COL4A6, COL6A4P1, COL8A2, COL9A2, COL9A3, COLCA1, COMMD1, COMMD10,
COMMD2, COMMD3, COMMD3-BMI1, COMMD4, COMMD5, COMMD6, COMMD7, COMMD9, COMTD1, COP1, COPA, COPB1, COPB2, COPE, COPG1, COPS2, COPS3, COPS4, COPS5, COPS6, COPS7A, COPS7B, COPS8, COPS9, COPZ1,
COPZ2, COQ10A, COQ10B, COQ2, COQ3, COQ4, COQ5, COQ6, COQ7, COQ8A, COQ8B, COQ9, CORIN, CORO1B, CORO1C, CORO2A, COX10, COX11, COX14, COX15, COX16, COX17, COX18, COX19, COX20,
COX4I1, COX5A, COX5B, COX6A1, COX6B1, COX6C, COX7A2, COX7A2L, COX7B, COX7C, COX8A, COXFA4, COXFA4L2, CP, CPAP, CPB2, CPD, CPE, CPEB2, CPEB3, CPEB4, CPLANE1, CPLX2, CPN1, CPN2,
CPNE1, CPNE2, CPOX, CPPED1, CPQ, CPS1, CPSF1, CPSF2, CPSF3, CPSF4, CPSF4L, CPSF6, CPSF7, CPT2, CPVL, CRACR2B, CRADD, CRAT, CRBN, CRCP, CREB1, CREB3, CREB3L2, CREB3L3, CREB3L4,
CREBL2, CREBRF, CREBZF, CRELD1, CRELD2, CREM, CRH, CRIM1, CRIP3, CRIPT, CRK, CRKL, CRLF3, CRLS1, CROT, CRPPA, CRTAP, CRTC1, CRTC2, CRY1, CRY2, CRYBB2P1, CRYBG1, CRYGC, CRYM,
CRYZ, CRYZL1, CS, CSAD, CSDE1, CSE1L, CSF3, CSK, CSKMT, CSNK1A1, CSNK1D, CSNK1E, CSNK1G1, CSNK1G2, CSNK1G3, CSNK2A1, CSPP1, CSRNP1, CSRNP2, CST3, CST5, CSTF1, CSTF2T, CSTF3, CSTPP1,
CTBP1, CTBP1-DT, CTBS, CTC1, CTCF, CTDNEP1, CTDP1, CTDSP1, CTDSP2, CTDSPL, CTDSPL2, CTF1, CTH, CTHRC1, CTIF, CTNNA1, CTNNB1, CTNNBIP1, CTNNBL1, CTNND1, CTNS, CTPS1, CTPS2, CTR9, CTSA,
CTSB, CTSC, CTSD, CTSL, CTSO, CTSZ, CTTN, CTU1, CTU2, CTXN1, CUEDC1, CUEDC2, CUL1, CUL2, CUL3, CUL4A, CUL5, CUL7, CUL9, CUTA, CUTC, CUX1, CWC15, CWC22, CWC25,
CWC27, CWF19L1, CWF19L2, CX3CL1, CXADR, CXCL17, CXCL2, CXorf58, CXXC1, CXXC5, CYB561A3, CYB561D1, CYB561D2, CYB5A, CYB5B, CYB5D1, CYB5D2, CYB5R3, CYB5R4, CYB5R5, CYBA, CYBC1, CYC1, CYCS, CYLD,
CYP1A1, CYP20A1, CYP26A1, CYP27A1, CYP2W1, CYP3A43, CYP3A5, CYP3A7, CYP4F11, CYP4F12, CYP4F3, CYP4V2, CYP51A1, CYP7A1, CYP8B1, CYREN, CYRIB, CYSRT1, CYSTM1, CYTH1, CYTH2, CYTOR, CZIB, D2HGDH, DAB2,
DACT2, DACT3, DAD1, DAG1, DAGLA, DAGLB, DALRD3, DANCR, DAO, DAP, DAP3, DAPK3, DARS1, DARS2, DAZAP1, DAZAP2, DBF4, DBF4B, DBI, DBIL5P, DBNDD1, DBNL, DBP, DBR1, DBT,
DCAF1, DCAF10, DCAF11, DCAF12, DCAF13, DCAF15, DCAF16, DCAF17, DCAF4, DCAF5, DCAF6, DCAF7, DCAF8, DCAKD, DCBLD1, DCBLD2, DCDC1, DCDC2, DCK, DCLRE1A, DCLRE1B, DCLRE1C, DCP1A, DCP1B, DCP2,
DCPH1, DCPS, DCTD, DCTN1, DCTN2, DCTN3, DCTN4, DCTN5, DCTN6, DCTPP1, DCUN1D2, DCUN1D3, DCUN1D4, DCUN1D5, DCXR, DDA1, DDAH2, DDB1, DDB2, DDC, DDHD2, DDI2, DDIAS, DDIT3, DDIT4,
DDOST, DDRGK1, DDX1, DDX10, DDX11, DDX11L1, DDX11L10, DDX11L2, DDX11L9, DDX12P, DDX17, DDX18, DDX19A, DDX19B, DDX20, DDX21, DDX23, DDX24, DDX25, DDX27, DDX28, DDX31, DDX39A, DDX39B, DDX3X,
DDX3Y, DDX41, DDX42, DDX46, DDX47, DDX49, DDX5, DDX50, DDX51, DDX52, DDX54, DDX55, DDX56, DDX59, DDX6, DDX60L, DEAF1, DECR1, DECR2, DEDD, DEF6, DEF8, DEGS1, DEK, DELE1,
DEMA1, DENND10, DENND10P1, DENND1A, DENND1B, DENND2B, DENND3, DENND4A, DENND4B, DENND5A, DENND5B, DENND6A, DENR, DEPDC1, DEPDC1B, DEPDC5, DEPDC7, DEPP1, DEPTOR, DERA, DERL1, DERL2, DESI1, DESI2, DET1,
DEXI, DFFA, DFFB, DGAT1, DGAT2, DGCR8, DGKA, DGKD, DGKE, DGLUCY, DGUOK, DHCR24, DHCR7, DHDDS, DHFR2, DHODH, DHPS, DHRS1, DHRS11, DHRS12, DHRS13, DHRS3, DHRS4, DHRS4-AS1, DHRS4L1,
DHRS4L2, DHRS7B, DHTKD1, DHX15, DHX29, DHX30, DHX33, DHX34, DHX35, DHX36, DHX37, DHX38, DHX40, DHX57, DHX58, DHX8, DHX9, DIABLO, DIAPH1, DIAPH3, DIDO1, DIMT1, DIP2A, DIP2B, DIPK2A,
DIS3, DIS3L, DIS3L2, DISC1, DISP1, DISP3, DIXDC1, DKC1, DKK1, DLAT, DLD, DLEU1, DLEU2, DLG1, DLG2, DLG4, DLGAP5, DLK1, DLK2, DLL4, DLST, DLX1, DLX2, DLX3, DLX4,
DLX6, DMAC1, DMAC2, DMAC2L, DMAP1, DMTF1, DMTN, DMXL1, DNA2, DNAAF1, DNAAF10, DNAAF19, DNAAF2, DNAAF3, DNAAF5, DNAAF8, DNAAF9, DNAH14, DNAH7, DNAI1, DNAI4, DNAI7, DNAJA1, DNAJA2, DNAJA3,
DNAJB1, DNAJB11, DNAJB12, DNAJB13, DNAJB14, DNAJB2, DNAJB3P, DNAJB4, DNAJB6, DNAJB9, DNAJC1, DNAJC10, DNAJC11, DNAJC12, DNAJC13, DNAJC14, DNAJC15, DNAJC16, DNAJC17, DNAJC18, DNAJC19, DNAJC2, DNAJC22, DNAJC24, DNAJC25,
DNAJC25-GNG10, DNAJC27, DNAJC27-AS1, DNAJC28, DNAJC3, DNAJC30, DNAJC5, DNAJC7, DNAJC8, DNAJC9, DNAJC9-AS1, DNAL1, DNASE1, DNLZ, DNM1, DNM1L, DNM2, DNMBP-AS1, DNMT1, DNMT3A, DNMT3B, DNPEP, DNPH1, DNTTIP1, DNTTIP2,
DOC2GP, DOCK4, DOCK5, DOCK7, DOHH, DOK6, DOLK, DOLPP1, DONSON, DOP1A, DOP1B, DORIP1, DOT1L, DPAGT1, DPCD, DPEP2, DPF2, DPH1, DPH3, DPH5, DPH6, DPH7, DPM1, DPM2, DPM3,
DPP3, DPP4, DPP8, DPP9, DPY19L1, DPY19L2P3, DPY19L3, DPY19L4, DPY30, DQX1, DR1, DRAM1, DRAM2, DRAP1, DRC3, DRC4, DRC7, DRC8, DRC9, DRG1, DRG2, DROSHA, DSC2, DSCC1, DSE,
DSN1, DSP, DSTN, DSTYK, DTD1, DTD2, DTL, DTNB, DTNBP1, DTWD1, DTWD2, DTX2, DTX3L, DTX4, DTYMK, DUS1L, DUS2, DUS3L, DUS4L, DUSP1, DUSP10, DUSP11, DUSP12, DUSP14, DUSP15,
DUSP16, DUSP19, DUSP22, DUSP28, DUSP3, DUSP5P1, DUSP6, DUSP7, DUT, DVL2, DVL3, DXO, DYM, DYNC1I2, DYNC1LI1, DYNC1LI2, DYNC2H1, DYNC2I1, DYNC2I2, DYNC2LI1, DYNLL1, DYNLL2, DYNLRB1, DYNLRB2, DYNLT1,
DYNLT2, DYNLT2B, DYNLT4, DYRK1A, DYRK3, DZANK1, DZIP1, DZIP1L, DZIP3, E2F1, E2F2, E2F3, E2F4, E2F5, E2F6, E2F7, E2F8, E4F1, EAF1, EAF2, EAPP, EARS2, EBAG9, EBF4, EBNA1BP2,
EBPL, ECD, ECE1, ECE2, ECH1, ECHDC1, ECHDC2, ECHS1, ECI1, ECI2, ECPAS, ECSIT, EDC3, EDC4, EDEM1, EDEM2, EDEM3, EDRF1, EEA1, EED, EEF1A1, EEF1AKMT1, EEF1AKMT2, EEF1AKMT3, EEF1B2,
EEF1D, EEF1E1, EEF1E1-BLOC1S5, EEF1G, EEF2, EEF2K, EEF2KMT, EEFSEC, EEIG1, EEIG2, EEPD1, EFCAB10, EFCAB11, EFCAB13, EFCAB14, EFCAB7, EFEMP2, EFHC1, EFHD1, EFL1, EFNA1, EFNA2, EFNA4, EFR3A, EFR3B,
EFTUD2, EGLN1, EGLN2, EGLN3, EGOT, EGR1, EGR2, EHBP1, EHBP1L1, EHD1, EHHADH, EHMT1, EI24, EID2B, EIF1, EIF1AD, EIF1B, EIF2A, EIF2AK1, EIF2AK2, EIF2AK3, EIF2AK4, EIF2B1, EIF2B2, EIF2B3,
EIF2B4, EIF2B5, EIF2D, EIF2S1, EIF2S2, EIF2S3, EIF3A, EIF3B, EIF3C, EIF3CL, EIF3D, EIF3E, EIF3F, EIF3G, EIF3H, EIF3I, EIF3J, EIF3K, EIF3L, EIF3M, EIF4A1, EIF4A2, EIF4A3, EIF4B, EIF4E,
EIF4E2, EIF4EBP1, EIF4EBP2, EIF4EBP3, EIF4ENIF1, EIF4G1, EIF4G2, EIF4G3, EIF4H, EIF5, EIF5A, EIF5A2, EIF5B, EIF6, EIPR1, ELAC1, ELAC2, ELAVL3, ELF1, ELF3, ELK4, ELL, ELL2, ELL3, ELMO2,
ELMOD2, ELMOD3, ELOB, ELOC, ELOF1, ELOVL1, ELOVL2, ELOVL3, ELOVL5, ELOVL6, ELP1, ELP2, ELP3, ELP4, ELP5, ELP6, EMBP1, EMC1, EMC2, EMC3, EMC4, EMC6, EMC7, EMC8, EMC9,
EME1, EME2, EMG1, EML4, EML6, EMP2, EMSY, EMX1, ENC1, ENDOG, ENDOV, ENGASE, ENKD1, ENKUR, ENO1, ENO1-AS1, ENO2, ENO3, ENOPH1, ENOSF1, ENPP1, ENPP3, ENPP7, ENSA, ENTPD2,
ENTPD3-AS1, ENTPD4, ENTPD5, ENTPD6, ENTPD7, ENTPD8, ENTR1, ENY2, EOGT, EOLA2, EP300, EP400, EP400P1, EPAS1, EPB41L2, EPB41L4A-AS1, EPB41L4B, EPB41L5, EPC1, EPC2, EPCAM, EPCIP-AS1, EPDR1, EPG5, EPHA2,
EPHA4, EPHB3, EPHB4, EPHX1, EPHX2, EPM2A, EPM2AIP1, EPN1, EPO, EPOP, EPOR, EPRS1, EPS15, EPS15L1, EPS8, EPS8L2, EPS8L3, ERAL1, ERAP1, ERBB2, ERBB3, ERBIN, ERC1, ERCC1, ERCC2
